Organism: Sus scrofa
Source: Gene Ontology annotations
Aspect: molecular function
Evidence codes: IEA electronic annotation

Genes annotated directly (1):
- RLIG1: enables, IEA

GO term: RNA ligase (ATP) activity
Catalysis of the reaction: ATP + (ribonucleotide)n-3'-hydroxyl + 5'-phospho-(ribonucleotide)m = (ribonucleotide)n+m + AMP + diphosphate.
Identifier: GO:0003972
Parent terms: is a RNA ligase activity
